# MutLalpha complex

Organism: Dictyostelium discoideum
Source: Gene Ontology annotations
Aspect: cellular component
Evidence codes: IBA biological aspect of ancestor

A heterodimer involved in the recognition of base-base and small insertion/deletion mismatches. In human the complex consists of two subunits, MLH1 and PMS2.

Genes annotated directly (2):
- mlh1 (MutL DNA mismatch repair protein): part of, IBA
- pms1 (MutL DNA mismatch repair protein): part of, IBA

Identifier: GO:0032389
Synonyms: MLH1/PMS2 complex; MutL-alpha complex
Parent terms: is a mismatch repair complex; is a nuclear protein-containing complex
